Curated Gene Ontology annotations of one organism
Evidence codes: ISS sequence or structural similarity

glycerol kinase activity (molecular function, GO:0004370)
- glpK (Glycerol kinase): enables, ISS

proteasome core complex, alpha-subunit complex (cellular component, GO:0019773)
- psmA (Proteasome subunit alpha): part of, ISS

glycerol metabolic process (biological process, GO:0006071)
- glpK: involved in, ISS

Organism: Haloquadratum walsbyi DSM 16790
